Organism: Homo sapiens
Source: Human Protein Atlas

Genes (26):
ALX4, ASXL1, CD96, CYP26B1, EFNB1, ERF, FGFR1, FGFR2, FGFR3, FREM1, IL11RA, MEGF8, MSX2, P4HB, POR, PPP3CA, RAB23, RECQL4, SEC24D, SKI, SMAD6, TCF12, TGFBR1, TGFBR2, TWIST1,
ZIC1

Gene class: Craniosynostosis
